# Trp53bp1

Organism: Mus musculus
Source: miEAA, miRTarBase mature

microRNAs (2):
- mmu-miR-223-3p
- mmu-miR-297a-5p
